Transcription factor: ZNF48 (zinc finger protein 48)
Species: Homo sapiens
Database: ChEA3 tissue library, cervix
Content: genes co-expressed with the factor in samples of this tissue

Co-expressed genes (300):
ZNF768, ANKRD24, CITED2, ZNF837, AC145212.2, RPRML, CERS1, INTS15, GDF1, FBXL16, TAB1, PDF, TMCC2, LRRC61, SOX12, TMEM259, ACD, GRIK5, PATZ1, KCNQ4, MEN1, ZNF653, STK32C, TERT, NFKBIL1,
PPP1R26, TCF3, PARD6A, CCR10, CD2BP2, TMUB1, GARIN5A, PELP1, TEAD4, HSD17B1P1, PRKCG, PREB, EXOSC5, RRP9, PYCR1, CDC34, POMGNT2, CCNO, OTUD5, RP11-5A19.5, B4GALT7, ATP5MF-PTCD1, REPIN1, KCTD2, THAP8,
HDHD5, GDI1, FGD1, MRM1, DNAJA3, SPINDOC, UBTF, STX10, AGAP3, ELP5, SAMD10, PIERCE1, RAB34, SETD1A, TLCD3A, SLC16A13, CCDC71, DPH2, RNF40, ZNRF2P1, PRR14, B4GALT2, GIT1, AXIN1, GHDC,
SAC3D1, PRR7, TTC9B, NT5M, ZNF579, BBLN, MPG, CDK16, MCAT, PEMT, THAP4, PCGF2, OGDHL, RAB11FIP3, ZNF777, DNAAF5, RNF208, ITPKA, RPP25, PHETA1, IMP4, MESP1, DKKL1, GBX2, C19orf73,
EMD, WRNIP1, ANKRD13B, ZNF524, SSTR5, ATF5, RNF187, ELK1, CCDC102A, INO80E, CTD-2302E22.5, ID3, EEF2, CDPF1, RTL6, NCLN, NKAIN1, HOXC9, TRIM28, ZIC2, MRPL28, RPAP1, KCTD15, MAPK7, SENP3,
ZBTB12, CTU1, TCEA2, FXR2, UBA1, SLC19A1, TUFM, UBL4A, POLR2E, PEX5, ARAF, UNC119, ZNF497, WDR46, PRMT1, ZNF358, AKT1S1, TCAP, FAM222A, NUP62, ZNF865, ZNF580, TFE3, BORCS6, TEX264,
PRICKLE3, AC112497.1, ZNF213, RAB40C, USP21, NR2F6, CCDC137, RUSF1, MAP6D1, ECE2, NR1H2, FBXL14, CITED1, MAP3K10, NSMF, ZNF784, HOXC6, IGLV5-52, SH3BP5L, FAM171A2, FIZ1, HAUS7, LHX2, CDC37, IP6K1,
SLC35A2, USP11, ZNF581, ARRDC2, TRAP1, PAQR4, NPRL3, NEURL2, FARSA, TESK1, MCRIP2P1, WASF1, HIRA, WBP1LP2, XKR8, U2AF2, AKAP1, C17orf100, SAMD1, DHX37, NLRX1, IMPDH1, SGTA, MADCAM1, CENPV,
HYAL3, HOXC8, ZNF689, CSNK1G2, CTRL, ADAM11, DOHH, SIRT3, INTS5, NMRAL1, BORCS8-MEF2B, RP5-1022E24.6, JOSD2, ASPNAT, GNMT, UBE2M, ELFN1, PPP5C, RNF220, DDX54, ZNF672, RPUSD2, PYCR2, QRICH1, NPAS1,
CEND1, CMTM1, ATXN2L, RTL8A, MON1A, CPSF7, MCIDAS, EIF3B, TMEM250, MRPS12, MYBBP1A, AFG2B, PRKAR1B, FNDC8, MLST8, SLC16A8, SH2B2, RNF44, SPR, USP19, CPTP, E2F1, UBQLN4, INO80B, XPO6,
CLUH, IPO4, TMEM9, VSIG10L, EEFSEC, TRMT1, RAB11B, ZNF282, PAGR1, ISL2, PPAN, CDR2L, THOP1, ENTR1, CFAP119, GORASP1, FBXL15, CDIP1, THAP11, GTPBP3, CNNM3, ZNF384, RASGEF1C, CARM1, WIPI2,
ENDOG, C1QL1, NOP2, LHPP, CCDC86, SLC61A1, ZGLP1, HSPBP1, BLOC1S4, FAM234A, ABCD1, ATXN7L3, ABCF2, DLL3, PCBD1, AAAS, MARVELD1, NUDT8, ACVR1B, UBL7, RP4-583P15.15, TSR3, RP4-740C4.5, TUSC2, SETD1B
